Organism: Schizosaccharomyces pombe
Source: Gene Ontology annotations
Aspect: biological process
Evidence codes: IEA electronic annotation

Genes annotated directly (1):
- dhc1 (dynein heavy chain, minus-end directed microtubule motor Dhc1): involved in, IEA

Further genes annotated to more specific terms (32):
mzt1, ypa1, atb2, ubx3, nuf2, klp6, wdr8, klp2, alp6, peg1, cdc48, msd1, ppc89, alp14, pkl1, ark1, klp9, mto1, klp5, csi2, alp7, plo1, cam1, gtb1, cut7,
nda3, pcp1, alp4, dam1, ase1, ypa2, dis1

GO term: microtubule cytoskeleton organization involved in mitosis
Any microtubule cytoskeleton organization that is involved in mitosis.
Identifier: GO:1902850
Synonyms: microtubule cytoskeleton organisation involved in mitosis; microtubule dynamics involved in mitosis
Parent terms: is a microtubule cytoskeleton organization; is a mitotic cell cycle process
Child terms with annotated genes: mitotic spindle organization (31); establishment of mitotic spindle localization (2); microtubule anchoring at mitotic spindle pole body (4)
